Transcription factor: NR1I2 (nuclear receptor subfamily 1 group I member 2)
Species: Homo sapiens
Database: ChEA3, GTEx co-expression library
Content: the 300 genes whose expression follows the factor's most closely across GTEx samples

Co-expressed genes (300):
MOGAT2, TMEM82, PRAP1, HNF4A, PLA2G12B, A1CF, CYP4F2, HNF4A-AS1, NAT2, PCK2, APOC3, GLYCTK, HNF1A, NR1H4, ANKS4B, KHK, CYP2C9, APOB, SULT1A2, EXOC3L4, SLC2A2, NAGS, TTC38, GBA3, NR1I3,
ABCC6P1, PROC, SLC28A1, HSD17B2, ABCC6, AGXT, PBLD, FUOM, SCP2, SLC22A1, EHHADH, TM6SF2, ABCG8, SEPHS2, SMLR1, MOGAT3, ABCG5, IGSF23, AFM, C3P1, C3orf85, KLC4, SLC22A25, APOC4, MTTP,
SLC27A5, SLC17A4, MAT1A, AKR7L, LINC02499, F7, PAH, F12, OTC, LINC01558, CPS1, TMEM220, ABCC2, APOC2, HGFAC, LINC02362, UPB1, CYP2D6, ADH6, PIPOX, KLKB1, BAAT, PLGLA, SLC30A10, XYLB,
TMEM176A, SLC25A13, UROC1, TMPRSS6, ACSM2A, TMEM176B, CYP8B1, CYP2C8, DNAJC22, DBH-AS1, CYP2D7, LBX2, NEU4, ACSM2B, FMO3, CYP2C18, GCKR, ACOX2, SLC23A1, ASL, SLC22A7, HAAO, GCGR, HISLA, RDH16,
F9, ALDOB, PKLR, SLC22A9, TDO2, APOA1, SERPINF2, APOA5, GRTP1, CYP4A22, CLDN14, FAM99B, PROZ, GBP7, HAO1, HGD, TTC36, ASGR1, APOA2, ANGPTL3, HMGCS2, LPAL2, ITIH1, AKR1D1, TAT,
F11, KNG1, GYS2, CYP2A6, TFR2, ACOT12, SERPIND1, PON1, SLC10A1, APOM, HAO2, TM4SF4, SLCO1B3, ABCC6P2, ALDH8A1, SLC38A4, ACSM5, HMGCL, DMGDH, FTCD, LINC01831, SLC46A3, SLC35D1, SEMA4G, SLC25A47,
CYP27A1, A1BG, ENTPD5, ADH4, EFNA2, CYP4F3, ANG, HPD, DECR2, MBL2, CLRN3, CYP4A11, LINC01018, F13B, MST1, GOLT1A, AGMO, SERPINC1, ACAA1, LBX2-AS1, FBP1, KDM8, CA5A, NPC1L1, DPYS,
XDH, AKR1C4, BDH1, AZGP1P1, CYP2E1, GPT, AHSG, MLXIPL, C8G, GLOD5, DEPDC7, CYP3A5, LINC02027, HSD17B6, CFHR2, ASGR2, TTR, LINC02484, TMEM220-AS1, SLC38A3, ARID3C, APOC1, APOH, GLYATL1, VTN,
MASP2, LIPC, HRG, MPST, F2, DCXR, PGLYRP2, RTP3, FETUB, GLTPD2, UGT2B15, PXMP2, PLG, EPHX2, UGT2B10, SPP2, APCS, SAA4, LINC02428, TST, GSDMB, CPB2, ITIH2, C8A, GLYAT,
APOC1P1, COLEC10, ACADSB, G6PC1, SLC17A9, SLC37A4, SHMT1, GCHFR, HABP2, NUGGC, SEC16B, LINC02535, ADH1A, ITIH4, AMBP, SLC51A, ACY1, PON3, FAM99A, C5, LEAP2, GNE, TTPA, PANK1, SLC25A10,
AMN, IGFALS, DDTL, SLC67A1, RIDA, MGAT4B, SLCO1B7, CDHR5, ENTPD8, RAB17, DHTKD1, KMO, SLC26A1, SEPSECS, BHMT2, LINC01687, SARDH, LINC00870, SEC14L4, LINC00939, LPA, TLCD4, SGK2, ABCB11, CYP4F11,
RFPL4A, HSD17B13, ADRA1A, ALB, CYP3A4, ZGPAT, TMEM37, LECT2, CFHR3, FYB2, TM4SF5, ADGRG7, BHMT, ATF5, MTARC2, GJB1, C8B, SLCO1B1, LINC01780, LINC00543, ENPP7, HPX, LINC00574, SERPINA6, RBP4
